Organism: Homo sapiens
Source: Enrichr library lncHUB lncRNA Co-Expression
Set type: genes whose expression correlates most with the named gene across public RNA-seq samples
Resource: https://amp.pharm.mssm.edu/lnchub/

Genes (100):
CELF5 KCNA2 MLC1 SLC1A2 APBB1 SLC17A7 CPNE6 RASGEF1C SYN1 GDI1 FEZ1 OR5M8 TUBB2A DNAJC6 CTNNA2 SLC39A12 SCN2B CRYGS ATP6V1G2 SFXN5 TUBB2B VASH1 PCYT1B TMEM132B PNMA1
DPYSL2 HPCAL4 KCNA1 NPTXR CASTOR3P BMERB1 C1orf216 PPP2R2B POMT2 PNMA8C JPH3 ELMOD1 DLG4 JDP2 PRKAR1B NRXN1 GPC5 BEND6 ATP1A2 SYN2 PITHD1 TTC9B CRYBA4 NCS1 MAP1A
SNN SV2A KLC1 SLCO1C1 KIF3C SYT11 CHRM4 DBX2 FBN1 STMN1 ADGRB2 PHF24 CST3 GABRA4 MAPK4 FAM107A SMG6 ERC2 CAMKV SNCB NR2E1 ATP1B2 MYT1L TMOD2 LRRC3B
DLGAP4 GABRA2 BRSK1 DTNA STX1B SLC1A3 CYP46A1 KIF5A CRYBB1 TBATA NIM1K SCARA5 GPR37L1 PTPN5 CHN1 CACNG8 ASPNAT ACBD7 BSN PACSIN1 CLIP3 PSMB11 NCDN LGI1 GPM6B

Gene set: LINC02567
